Organism: Drosophila melanogaster
Source: Alliance of Genome Resources curated wild-type expression

Genes expressed here (227):
- Acf: (embryonic stage 8, RNA in situ); (embryonic stage 7, RNA in situ)
- Ance: (embryonic stage 8, RNA in situ); (embryonic stage 7, RNA in situ)
- apt: (embryonic stage 7, RNA in situ); (embryonic stage 8, RNA in situ)
- ATP6AP2: (embryonic stage 8, RNA in situ); (embryonic stage 7, RNA in situ)
- ATPsynF: (embryonic stage 8, RNA in situ); (embryonic stage 7, RNA in situ)
- bab2: (embryonic stage 7, RNA in situ); (embryonic stage 8, RNA in situ)
- babos: (embryonic stage 7, RNA in situ); (embryonic stage 8, RNA in situ)
- Bap60: (embryonic stage 8, RNA in situ); (embryonic stage 7, RNA in situ)
- bard: (embryonic stage 8, RNA in situ); (embryonic stage 7, RNA in situ)
- bbg: (embryonic stage 7, RNA in situ); (embryonic stage 8, RNA in situ)
- BI-1 (Bax Inhibitor-1): (embryonic stage 8, RNA in situ); (embryonic stage 7, RNA in situ)
- Bin1: (embryonic stage 7, RNA in situ); (embryonic stage 8, RNA in situ)
- Blimp-1: (embryonic stage 7, RNA in situ); (embryonic stage 8, RNA in situ)
- bnb: (embryonic stage 7, RNA in situ); (embryonic stage 8, RNA in situ)
- boi (brother of ihog): (embryonic stage 8, RNA in situ); (embryonic stage 7, RNA in situ)
- bora: (embryonic stage 7, RNA in situ); (embryonic stage 8, RNA in situ)
- bou: (embryonic stage 7, RNA in situ); (embryonic stage 8, RNA in situ)
- bowl: (embryonic stage 7, RNA in situ); (embryonic stage 8, RNA in situ)
- Bsg: (embryonic stage 8, RNA in situ); (embryonic stage 7, RNA in situ)
- Btk: (embryonic stage 5, RNA in situ) PMID:2129225; (embryonic stage 8, RNA in situ); 1 more
- Bub3: (embryonic stage 7, RNA in situ); (embryonic stage 8, RNA in situ)
- bun: (embryonic stage 7, RNA in situ); (embryonic stage 8, RNA in situ)
- byn: (embryonic stage 8, RNA in situ); (embryonic stage 7, RNA in situ)
- cad: (embryonic stage 7, RNA in situ); (embryonic stage 8, RNA in situ)
- CalpA: (embryonic stage 8, RNA in situ); (embryonic stage 7, RNA in situ)
- Cat: (embryonic stage 7, RNA in situ); (embryonic stage 8, RNA in situ)
- cathD: (embryonic stage 8, RNA in situ); (embryonic stage 7, RNA in situ)
- CG10341: (embryonic stage 8, RNA in situ); (embryonic stage 7, RNA in situ)
- CG10903: (embryonic stage 7, RNA in situ); (embryonic stage 8, RNA in situ)
- CG11076: (embryonic stage 8, RNA in situ); (embryonic stage 7, RNA in situ)
- CG11583: (embryonic stage 8, RNA in situ); (embryonic stage 7, RNA in situ)
- CG11696: (embryonic stage 8, RNA in situ); (embryonic stage 7, RNA in situ)
- CG12128 (uncharacterized protein): (embryonic stage 8, RNA in situ); (embryonic stage 7, RNA in situ)
- CG1273: (embryonic stage 8, RNA in situ); (embryonic stage 7, RNA in situ)
- CG13185: (embryonic stage 8, RNA in situ); (embryonic stage 7, RNA in situ)
- CG1371: (embryonic stage 8, RNA in situ); (embryonic stage 7, RNA in situ)
- CG14427: (embryonic stage 7, RNA in situ); (embryonic stage 8, RNA in situ)
- CG1463: (embryonic stage 8, RNA in situ); (embryonic stage 7, RNA in situ)
- CG14722 (uncharacterized protein): (embryonic stage 8, RNA in situ); (embryonic stage 7, RNA in situ)
- CG14805: (embryonic stage 8, RNA in situ); (embryonic stage 7, RNA in situ)
- CG16953: (embryonic stage 8, RNA in situ); (embryonic stage 7, RNA in situ)
- CG2818: (embryonic stage 8, RNA in situ); (embryonic stage 7, RNA in situ)
- CG30349: (embryonic stage 8, RNA in situ); (embryonic stage 7, RNA in situ)
- CG31121 (uncharacterized protein): (embryonic stage 8, RNA in situ); (embryonic stage 7, RNA in situ)
- CG31871: (embryonic stage 8, RNA in situ); (embryonic stage 7, RNA in situ)
- CG32409: (embryonic stage 7, RNA in situ); (embryonic stage 8, RNA in situ)
- CG34155: (embryonic stage 7, RNA in situ); (embryonic stage 8, RNA in situ)
- CG42724: (embryonic stage 8, RNA in situ); (embryonic stage 7, RNA in situ)
- CG43394: (embryonic stage 7, RNA in situ); (embryonic stage 8, RNA in situ)
- CG45263: (embryonic stage 8, RNA in situ); (embryonic stage 7, RNA in situ)
- CG4679: (embryonic stage 7, RNA in situ); (embryonic stage 8, RNA in situ)
- CG5033: (embryonic stage 7, RNA in situ); (embryonic stage 8, RNA in situ)
- CG5800: (embryonic stage 7, RNA in situ); (embryonic stage 8, RNA in situ)
- CG5888: (embryonic stage 7, RNA in situ); (embryonic stage 8, RNA in situ)
- CG6345: (embryonic stage 8, RNA in situ); (embryonic stage 7, RNA in situ)
- CG6695: (embryonic stage 8, RNA in situ); (embryonic stage 7, RNA in situ)
- CG6937: (embryonic stage 7, RNA in situ); (embryonic stage 8, RNA in situ)
- CG7215: (embryonic stage 8, RNA in situ); (embryonic stage 7, RNA in situ)
- CG7271: (embryonic stage 7, RNA in situ); (embryonic stage 8, RNA in situ)
- CG8066: (embryonic stage 7, RNA in situ); (embryonic stage 8, RNA in situ)
- CG8545: (embryonic stage 7, RNA in situ); (embryonic stage 8, RNA in situ)
- CG8654: (embryonic stage 8, RNA in situ); (embryonic stage 7, RNA in situ)
- CG8745: (embryonic stage 7, RNA in situ); (embryonic stage 8, RNA in situ)
- CG8960: (embryonic stage 7, RNA in situ); (embryonic stage 8, RNA in situ)
- CG9135: (embryonic stage 7, RNA in situ); (embryonic stage 8, RNA in situ)
- CG9346: (embryonic stage 8, RNA in situ); (embryonic stage 7, RNA in situ)
- CG9799: (embryonic stage 7, RNA in situ); (embryonic stage 8, RNA in situ)
- chk (chaski): (embryonic stage 7, RNA in situ); (embryonic stage 8, RNA in situ)
- clu: (embryonic stage 7, RNA in situ); (embryonic stage 8, RNA in situ)
- Coop: (embryonic stage 7, RNA in situ); (embryonic stage 8, RNA in situ)
- corto: (embryonic stage 8, RNA in situ); (embryonic stage 7, RNA in situ)
- Cpsf73: (embryonic stage 7, RNA in situ); (embryonic stage 8, RNA in situ)
- CrebA: (embryonic stage 7, RNA in situ); (embryonic stage 8, RNA in situ)
- ct (cut): (embryonic stage 8, RNA in situ); (embryonic stage 7, RNA in situ)
- Cth: (embryonic stage 8, RNA in situ); (embryonic stage 7, RNA in situ)
- ctp: (embryonic stage 7, RNA in situ); (embryonic stage 8, RNA in situ)
- Cul3: (embryonic stage 8, RNA in situ); (embryonic stage 7, RNA in situ)
- CycA: (embryonic stage 8, RNA in situ); (embryonic stage 7, RNA in situ)
- CycE (Cyclin E): (embryonic stage 7, RNA in situ); (embryonic stage 8, RNA in situ)
- Cys: (embryonic stage 7, RNA in situ); (embryonic stage 8, RNA in situ)
- Cyt-c1: (embryonic stage 8, RNA in situ); (embryonic stage 7, RNA in situ)
- D: (embryonic stage 7, RNA in situ); (embryonic stage 8, RNA in situ)
- dachs: (embryonic stage 7, RNA in situ); (embryonic stage 8, RNA in situ)
- dbo (diablo): (embryonic stage 8, RNA in situ); (embryonic stage 7, RNA in situ)
- Dcp-1: (embryonic stage 7, RNA in situ); (embryonic stage 8, RNA in situ)
- Diap1: (embryonic stage 7, RNA in situ); (embryonic stage 8, RNA in situ)
- disco: (embryonic stage 7, RNA in situ); (embryonic stage 8, RNA in situ)
- Dlip3: (embryonic stage 7, RNA in situ); (embryonic stage 8, RNA in situ)
- Doc1: (embryonic stage 7, RNA in situ); (embryonic stage 8, RNA in situ)
- Doc2: (embryonic stage 7, RNA in situ); (embryonic stage 8, RNA in situ)
- Doc3: (embryonic stage 7, RNA in situ); (embryonic stage 8, RNA in situ)
- dpn: (embryonic stage 7, RNA in situ); (embryonic stage 8, RNA in situ)
- drm: (embryonic stage 8, RNA in situ); (embryonic stage 7, RNA in situ)
- e(y)3: (embryonic stage 8, RNA in situ); (embryonic stage 7, RNA in situ)
- E2f2: (embryonic stage 8, RNA in situ); (embryonic stage 7, RNA in situ)
- edl: (embryonic stage 8, RNA in situ); (embryonic stage 7, RNA in situ)
- Egfrap (EGFR adaptor protein): (embryonic stage 7, RNA in situ); (embryonic stage 8, RNA in situ)
- egg: (embryonic stage 7, RNA in situ); (embryonic stage 8, RNA in situ)
- eIF2γ: (embryonic stage 8, RNA in situ); (embryonic stage 7, RNA in situ)
- eIF3g1: (embryonic stage 8, RNA in situ); (embryonic stage 7, RNA in situ)
- Elp3 (Elongator complex protein 3): (embryonic stage 7, RNA in situ); (embryonic stage 8, RNA in situ)
- emc: (embryonic stage 8, RNA in situ); (embryonic stage 7, RNA in situ)
- en: (embryonic stage 7, RNA in situ); (embryonic stage 8, RNA in situ)
- exd: (embryonic stage 7, RNA in situ); (embryonic stage 8, RNA in situ)
- feo: (embryonic stage 7, RNA in situ); (embryonic stage 8, RNA in situ)
- fkh: (embryonic stage 7, RNA in situ); (embryonic stage 8, RNA in situ)
- flfl: (embryonic stage 8, RNA in situ); (embryonic stage 7, RNA in situ)
- fng: (embryonic stage 8, RNA in situ); (embryonic stage 7, RNA in situ)
- ftz: (embryonic stage 8, RNA in situ); (embryonic stage 7, RNA in situ)
- Gabat: (embryonic stage 7, RNA in situ); (embryonic stage 8, RNA in situ)
- GATAe: (embryonic stage 8, RNA in situ); (embryonic stage 7, RNA in situ)
- Gcn5: (embryonic stage 8, RNA in situ); (embryonic stage 7, RNA in situ)
- Gdi: (embryonic stage 8, RNA in situ); (embryonic stage 7, RNA in situ)
- Gfat2: (embryonic stage 8, RNA in situ); (embryonic stage 7, RNA in situ)
- Gli: (embryonic stage 8, RNA in situ); (embryonic stage 7, RNA in situ)
- Glys (Glycogen synthase): (embryonic stage 7, RNA in situ); (embryonic stage 8, RNA in situ)
- Got1: (embryonic stage 7, RNA in situ); (embryonic stage 8, RNA in situ)
- hb: (embryonic stage 7, RNA in situ); (embryonic stage 8, RNA in situ)
- hh: (embryonic stage 15, RNA in situ) PMID:1394430; (embryonic stage 9, RNA in situ) PMID:1394430; 14 more
- Ibf2: (embryonic stage 7, RNA in situ); (embryonic stage 8, RNA in situ)
- Ip259: (embryonic stage 7, RNA in situ); (embryonic stage 8, RNA in situ)
- janA: (embryonic stage 8, RNA in situ); (embryonic stage 7, RNA in situ)
- jing: (embryonic stage 8, RNA in situ); (embryonic stage 7, RNA in situ)
- ken: (embryonic stage 8, RNA in situ); (embryonic stage 7, RNA in situ)
- kmr: (embryonic stage 8, RNA in situ); (embryonic stage 7, RNA in situ)
- Kr (Kruppel): (embryonic stage 8, RNA in situ); (embryonic stage 7, RNA in situ)
- l(1)sc: (embryonic stage 8, RNA in situ); (embryonic stage 7, RNA in situ)
- La: (embryonic stage 8, RNA in situ); (embryonic stage 7, RNA in situ)
- Lac: (embryonic stage 8, RNA in situ); (embryonic stage 7, RNA in situ)
- lqfR: (embryonic stage 7, RNA in situ); (embryonic stage 8, RNA in situ)
- mas: (embryonic stage 8, RNA in situ); (embryonic stage 7, RNA in situ)
- mew: (embryonic stage 8, RNA in situ); (embryonic stage 7, RNA in situ)
- miple2: (embryonic stage 7, RNA in situ); (embryonic stage 8, RNA in situ)
- Mipp1: (embryonic stage 7, RNA in situ); (embryonic stage 8, RNA in situ)
- mir-8: (embryonic stage 11, RNA in situ) PMID:16330759
- Mkp3: (embryonic stage 8, RNA in situ); (embryonic stage 7, RNA in situ)
- mod(mdg4): (embryonic stage 7, RNA in situ); (embryonic stage 8, RNA in situ)
- mor: (embryonic stage 8, RNA in situ); (embryonic stage 7, RNA in situ)
- mRpL39: (embryonic stage 8, RNA in situ); (embryonic stage 7, RNA in situ)
- msk: (embryonic stage 8, RNA in situ); (embryonic stage 7, RNA in situ)
- mspo: (embryonic stage 7, RNA in situ); (embryonic stage 8, RNA in situ)
- mthl1: (embryonic stage 4, RNA in situ) PMID:22711569
- Myo31DF: (embryonic stage 8, RNA in situ); (embryonic stage 7, RNA in situ)
- mys: (embryonic stage 7, RNA in situ); (embryonic stage 8, RNA in situ)
- Nap1: (embryonic stage 7, RNA in situ); (embryonic stage 8, RNA in situ)
- nclb: (embryonic stage 7, RNA in situ); (embryonic stage 8, RNA in situ)
- ND-39: (embryonic stage 7, RNA in situ); (embryonic stage 8, RNA in situ)
- ND-PDSW (NADH dehydrogenase (ubiquinone) PDSW subunit): (embryonic stage 7, RNA in situ); (embryonic stage 8, RNA in situ)
- Ndae1: (embryonic stage 6, RNA in situ) PMID:10827195
- Nek2: (embryonic stage 7, RNA in situ); (embryonic stage 8, RNA in situ)
- nero: (embryonic stage 8, RNA in situ); (embryonic stage 7, RNA in situ)
- Noa36: (embryonic stage 7, RNA in situ); (embryonic stage 8, RNA in situ)
- noc: (embryonic stage 7, RNA in situ); (embryonic stage 8, RNA in situ)
- Non3: (embryonic stage 7, RNA in situ); (embryonic stage 8, RNA in situ)
- Not1: (embryonic stage 7, RNA in situ); (embryonic stage 8, RNA in situ)
- Ns2: (embryonic stage 8, RNA in situ); (embryonic stage 7, RNA in situ)
- nst: (embryonic stage 8, RNA in situ); (embryonic stage 7, RNA in situ)
- oaf: (embryonic stage 8, RNA in situ); (embryonic stage 7, RNA in situ)
- otp (orthopedia): (embryonic stage 7, RNA in situ); (embryonic stage 8, RNA in situ)
- Pcyt1: (embryonic stage 7, RNA in situ); (embryonic stage 8, RNA in situ)
- Pdcd4: (embryonic stage 8, RNA in situ); (embryonic stage 7, RNA in situ)
- pdgy: (embryonic stage 8, RNA in situ); (embryonic stage 7, RNA in situ)
- Pepck2: (embryonic stage 8, RNA in situ); (embryonic stage 7, RNA in situ)
- Poc1: (embryonic stage 8, RNA in situ); (embryonic stage 7, RNA in situ)
- pod1 (pod1 coronin): (embryonic stage 8, RNA in situ); (embryonic stage 7, RNA in situ)
- pont: (embryonic stage 8, RNA in situ); (embryonic stage 7, RNA in situ)
- Pop2 (Pop2): (embryonic stage 8, RNA in situ); (embryonic stage 7, RNA in situ)
- porin: (embryonic stage 7, RNA in situ); (embryonic stage 8, RNA in situ)
- Prx5: (embryonic stage 8, RNA in situ); (embryonic stage 7, RNA in situ)
- Ptp4E (Protein tyrosine phosphatase 4E): (embryonic stage 7, RNA in situ); (embryonic stage 8, RNA in situ)
- Pvf3: (embryonic stage 8, RNA in situ); (embryonic stage 7, RNA in situ)
- pyd (polychaetoid): (embryonic stage 7, RNA in situ); (embryonic stage 8, RNA in situ)
- RanGAP: (embryonic stage 8, RNA in situ); (embryonic stage 7, RNA in situ)
- rau: (embryonic stage 7, RNA in situ); (embryonic stage 8, RNA in situ)
- rdx: (embryonic stage 8, RNA in situ); (embryonic stage 7, RNA in situ)
- REG: (embryonic stage 7, RNA in situ); (embryonic stage 8, RNA in situ)
- rib: (embryonic stage 8, RNA in situ); (embryonic stage 7, RNA in situ)
- rngo: (embryonic stage 8, RNA in situ); (embryonic stage 7, RNA in situ)
- RnpS1: (embryonic stage 7, RNA in situ); (embryonic stage 8, RNA in situ)
- row: (embryonic stage 8, RNA in situ); (embryonic stage 7, RNA in situ)
- RpL13A: (embryonic stage 8, RNA in situ); (embryonic stage 7, RNA in situ)
- rump: (embryonic stage 7, RNA in situ); (embryonic stage 8, RNA in situ)
- run: (embryonic stage 7, RNA in situ); (embryonic stage 8, RNA in situ)
- sala: (embryonic stage 8, RNA in situ); (embryonic stage 7, RNA in situ)
- salm: (embryonic stage 7, RNA in situ); (embryonic stage 8, RNA in situ)
- san: (embryonic stage 8, RNA in situ); (embryonic stage 7, RNA in situ)
- Sarm: (embryonic stage 7, RNA in situ); (embryonic stage 8, RNA in situ)
- Sce: (embryonic stage 8, RNA in situ); (embryonic stage 7, RNA in situ)
- SCOT: (embryonic stage 7, RNA in situ); (embryonic stage 8, RNA in situ)
- Septin2: (embryonic stage 7, RNA in situ); (embryonic stage 8, RNA in situ)
- SERCA: (embryonic stage 8, RNA in situ); (embryonic stage 7, RNA in situ)
- Serinc: (embryonic stage 8, RNA in situ); (embryonic stage 7, RNA in situ)
- Sf3b2: (embryonic stage 7, RNA in situ); (embryonic stage 8, RNA in situ)
- shg: (embryonic stage 8, RNA in situ); (embryonic stage 7, RNA in situ)
- Shrm: (embryonic stage 7, RNA in situ); (embryonic stage 8, RNA in situ)
- Sirup: (embryonic stage 8, RNA in situ); (embryonic stage 7, RNA in situ)
- skl: (embryonic stage 7, RNA in situ); (embryonic stage 8, RNA in situ)
- Slbp: (embryonic stage 7, RNA in situ); (embryonic stage 8, RNA in situ)
- SNCF: (embryonic stage 7, RNA in situ); (embryonic stage 8, RNA in situ)
- sob: (embryonic stage 7, RNA in situ); (embryonic stage 8, RNA in situ)
- SRPK (SR Protein Kinase): (embryonic stage 8, RNA in situ); (embryonic stage 7, RNA in situ)
- Ssdp: (embryonic stage 8, RNA in situ); (embryonic stage 7, RNA in situ)
- step: (embryonic stage 8, RNA in situ); (embryonic stage 7, RNA in situ)
- Su(H): (embryonic stage 8, RNA in situ); (embryonic stage 7, RNA in situ)
- Syn1: (embryonic stage, RNA in situ) PMID:15161095
- TBPH: (embryonic stage 7, RNA in situ); (embryonic stage 8, RNA in situ)
- term: (embryonic stage 8, RNA in situ); (embryonic stage 7, RNA in situ)
- Tet (Ten-Eleven Translocation (TET) family protein): (embryonic stage 8, RNA in situ); (embryonic stage 7, RNA in situ)
- tex: (embryonic stage 7, RNA in situ); (embryonic stage 8, RNA in situ)
- TfIIFalpha: (embryonic stage 8, RNA in situ); (embryonic stage 7, RNA in situ)
- tipE: (embryonic stage 7, RNA in situ); (embryonic stage 8, RNA in situ)
- tll: (embryonic stage 7, RNA in situ); (embryonic stage 8, RNA in situ)
- Tom40: (embryonic stage 8, RNA in situ); (embryonic stage 7, RNA in situ)
- Traf4 (TNF-receptor-associated factor 4): (embryonic stage 5, RNA in situ) PMID:21986496; (embryonic stage 6, RNA in situ) PMID:21986496
- Trm7-32: (embryonic stage 8, RNA in situ); (embryonic stage 7, RNA in situ)
- Tsf2 (Transferrin 2): (embryonic stage 7, RNA in situ); (embryonic stage 8, RNA in situ)
- Ttd14 (TRPL translocation defect 14): (embryonic stage 7, RNA in situ); (embryonic stage 8, RNA in situ)
- twr: (embryonic stage 8, RNA in situ); (embryonic stage 7, RNA in situ)
- U3-55K: (embryonic stage 8, RNA in situ); (embryonic stage 7, RNA in situ)
- vap: (embryonic stage 7, RNA in situ); (embryonic stage 8, RNA in situ)
- veil: (embryonic stage 8, RNA in situ); (embryonic stage 7, RNA in situ)
- wake: (embryonic stage 8, RNA in situ); (embryonic stage 7, RNA in situ)
- wg (wingless): (embryonic stage 8, RNA in situ); (embryonic stage 7, RNA in situ)
- wls: (embryonic stage 7, RNA in situ); (embryonic stage 8, RNA in situ)
- zf30C: (embryonic stage 8, RNA in situ); (embryonic stage 7, RNA in situ)
- zfh2: (embryonic stage 7, RNA in situ); (embryonic stage 8, RNA in situ)
- Zmynd8: (embryonic stage 8, RNA in situ); (embryonic stage 7, RNA in situ)

Structure: hindgut anlage
A(n) anlage that develops into some inclusive hindgut primordium. It develops from some hindgut anlage in statu nascendi.
Identifier: FBbt:00004202
Parent terms: is a developing embryonic structure; is a anlage; part of posterior endoderm anlage
